GO term: nucleotide-sugar transmembrane transporter activity
Species: Candida tropicalis MYA-3404
Database: Gene Ontology annotations
Description: Enables the transfer of a nucleotide-sugar from one side of a membrane to the other. A nucleotide-sugar is any nucleotide in which the distal phosphoric residue of a nucleoside 5'-diphosphate is in glycosidic linkage with a monosaccharide or monosaccharide derivative.
Identifier: GO:0005338
Parent terms: is a organophosphate ester transmembrane transporter activity; is a nucleobase-containing compound transmembrane transporter activity; is a carbohydrate derivative transmembrane transporter activity
Child terms with annotated genes: purine nucleotide-sugar transmembrane transporter activity (1)
Aspect: molecular function
Evidence codes: IEA electronic annotation

Genes annotated directly (2):
- VRG4 (GDP-mannose transporter): enables, IEA
- YEA4 (Yea4p): enables, IEA
